455 min post first-cleavage Ce
Caenorhabditis elegans, WormBase development annotations

The time period encompassing the 455th minute post first cleavage at 20 Centigrade with respect to Sulston's lineage tree.

Identifier: WBls:0000566
Parent terms: is a occurrent; is a C. elegans life stage occurring during 1.5-fold embryo; part of 1.5-fold embryo Ce

Genes expressed at this stage: WBPaper00040986 (56):
alr-1 ama-1 attf-4 C25D7.10 C50F7.5 cdc-5L ceh-16 ceh-21 ceh-41 ceh-43 ceh-6 cep-1 cnd-1 dhhc-10 die-1 dsl-1 egl-27 egl-5 elt-1 elt-6 eor-1 F21D5.9 fkh-4 gadr-1 ges-1
glp-1 lin-26 lin-39 lsy-27 mab-5 madf-10 mnm-2 moe-3 myrf-2 nfyb-1 nhr-171 nhr-23 nhr-25 nhr-49 nhr-68 nhr-69 pal-1 pgp-3 pha-4 R144.3 rad-54.L2 rbm-26 saeg-2 sdz-28 sup-37
swsn-7 tbx-8 tps-2 ttx-3 unc-130 zip-8
